# adult antennal lobe local neuron lLN2

Organism: Drosophila melanogaster
Source: Alliance of Genome Resources curated wild-type expression

Local interneuron of the adult antennal lobe that belongs to the lateral antennal lobe neuroblast (ALl1) Notch OFF hemilineage (Schlegel et al., 2021). It targets a relatively large number of glomeruli, but there are several subtypes with different arborization patterns (Tanaka et al., 2021; Scheffer et al., 2020; Schlegel et al., 2021). It contributes to a larger portion of each glomerulus than an lLN1 cell (Tanaka et al., 2012). The majority of these cells (80-90%) are GABAergic (Okada et al., 2009).

Genes expressed here (1):
- Sxl (Sex lethal): (adult stage, in situ reporter) PMID:22592945

Identifier: FBbt:00007396
Synonyms: adult antennal lobe local neuron 2; adult local interneuron type B of the lateral AL neuroblast; adult local interneuron type B of the lateral ALl1 neuroblast; AL-LN2; AL-LN2L; antennal lobe local neuron 2L
Parent terms: is a adult antennal lobe local neuron lLN
